Kinase: RSK3 (ribosomal protein S6 kinase A2)
Species: Homo sapiens
Database: KEA3, NetworKIN library
Content: substrates predicted by NetworKIN

Predicted substrates (65):
AP2M1, AP2S1, ATF4, BAD, BUB1, CARHSP1, CDKN1B, CEBPB, CREB1, CREBBP, CSTF2T, EEF1D, EEF2K, EIF4B, EIF4EBP1, ESR1, FGFR1, FOS, FPGS, GMFB, GRB2, HERC1, HRAS, IFI27, IGDCC4,
IP6K1, ITM2C, KCNN2, L1CAM, MAPK1, MAPK3, MAPK7, MTOR, MXD1, MYCBP2, NFKBIA, NFKBIB, NR4A2, NR4A3, PDK1, PDPK1, PKMYT1, PLCB3, PLD1, POLDIP3, PPP1R3A, PRKAR2A, RPS6, RPS6KA3, RPS6KA4,
RPS6KA5, RPS6KA6, SH3GL2, SLC9A1, SRF, SYDE1, SYK, TOB1, TRIM3, TSC1, TSC2, TTC3, YBX1, YWHAB, YWHAZ
